Organism: Mus musculus
Source: Gene Ontology annotations
Aspect: biological process
Evidence codes: IBA biological aspect of ancestor; IDA direct assay; IEA electronic annotation; IGI genetic interaction; IMP mutant phenotype; ISO sequence orthology

Genes annotated directly (24):
- Atf4 (activating transcription factor 4): involved in, IMP PMID:11806972
- Bloc1s2 (biogenesis of lysosomal organelles complex-1, subunit 2): involved in, IMP PMID:27719760
- Ccdc134 (coiled-coil domain containing 134): acts upstream of or within, IMP PMID:29115376
- Flt3l (FMS-like tyrosine kinase 3 ligand): involved in, ISO
- Gata1 (GATA binding protein 1): acts upstream of or within, IMP PMID:9576834
- Gata3 (GATA binding protein 3): acts upstream of or within, IGI with Lmo2 PMID:10631184; IMP PMID:7550312
- Hif1a (hypoxia inducible factor 1, alpha subunit): acts upstream of or within, IMP PMID:16787915
- Il3 (interleukin 3): involved in, ISO
- Kat6a (K(lysine) acetyltransferase 6A): acts upstream of or within, IMP PMID:16702405
- Kdr (kinase insert domain protein receptor): involved in, IMP PMID:7596435
- Kit (Kit proto-oncogene receptor tyrosine kinase): involved in, IMP PMID:20536544
- Kitl (kit ligand): involved in, IEA; ISO
- Klf1 (Kruppel-like transcription factor 1 (erythroid)): acts upstream of or within, IMP PMID:19409822; IMP PMID:7753194
- Kmt2a (lysine (K)-specific methyltransferase 2A): acts upstream of or within, IMP PMID:9639506 | involved in, IEA
- Lmo2 (LIM domain only 2): acts upstream of or within, IGI with Gata3 PMID:10631184 | involved in, IBA
- Med1 (mediator complex subunit 1): acts upstream of or within, IMP PMID:14500757
- Pbx1 (pre B cell leukemia homeobox 1): acts upstream of or within, IMP PMID:11468159
- Runx1 (runt related transcription factor 1): acts upstream of or within, IMP PMID:16174759
- Sh2b3 (SH2B adaptor protein 3): acts upstream of negative effect, IMP PMID:14612394 | acts upstream of or within, IDA PMID:14612394; IMP PMID:14612394
- Tal1 (T cell acute lymphocytic leukemia 1): acts upstream of or within, IMP PMID:15677556; IMP PMID:7624372; IMP PMID:7830794; IMP PMID:9269761 | involved in, IMP PMID:19200805
- Tgfbr2 (transforming growth factor, beta receptor II): involved in, IMP PMID:12975342
- Tnrc6c (trinucleotide repeat containing 6c): acts upstream of or within, IMP PMID:22187428
- Tpo (thyroid peroxidase): involved in, IEA; ISO
- Zfpm1 (zinc finger protein, multitype 1): involved in, IMP PMID:14614148

Further genes annotated to more specific terms (7):
- Cdan1 (codanin 1)
- Hscb (HscB iron-sulfur cluster co-chaperone)
- Ldb1 (LIM domain binding 1)
- Stk3 (serine/threonine kinase 3)
- Stk4 (serine/threonine kinase 4)
- Thoc5 (THO complex 5)
- Vegfa (vascular endothelial growth factor A)

GO term: embryonic hemopoiesis
The stages of blood cell formation that take place within the embryo.
Identifier: GO:0035162
Synonyms: embryonic haematopoiesis; embryonic haemopoiesis; embryonic hematopoiesis
Parent terms: is a hemopoiesis; is a embryonic organ development
Child terms with annotated genes: primitive hemopoiesis (9)
